Nr4a1 (nuclear receptor subfamily 4, group A, member 1) (part 2 of 2)
Mus musculus, UniBind robust binding sites

Method: ChIP-seq peaks with a well-placed motif match, within 1000 bases of a transcription start site; from most of the collection's experiments

Genes with a site, most supported first, continued:
Gm25541, Gm13421, Olfm1, Ralgds, Gfi1b, Spaca9, Cfap77, Ttf1, Gm13393, Coq4, Trub2, Urm1, Gle1, Sptan1, Dync2i2, Zdhhc12, Zer1, Tbc1d13, Spout1, Kyat1, Lrrc8a, ENSMUSG00000100747, Miga2, Ptpa, Gm14487,
Cstad, BC005624, Usp20, Ncs1, Fubp3, Abl1, Gm13427, LOC139307843, Nup214, Plpp7, Pomt1, ENSMUSG00000086216, Uck1, Golga2, Swi5, Ciz1, Bbln, Lcn2, Slc25a25, Pip5kl1, ENSMUSG00000075405, Fpgs, Ttc16, Ptrh1, Slc2a8,
Angptl2, ENSMUSG00000086904, Mapkap1, Gapvd1, Psmd5, Phf19, Gm13448, Traf1, ENSMUSG00000085599, Cntrl, Glt6d2, Dab2ip, 9030204H09Rik, Mrrf, Rbm18, ENSMUSG00000081496, ENSMUSG00000087187, Or1l8, Pdcl, ENSMUSG00000108210, ENSMUSG00000082508, Gm13474, Ppp6c, Gm13467, Gm13470,
Gm13481, Tnfaip6, Stam2, ENSMUSG00000084938, 4930555B11Rik, Gpd2, ENSMUSG00000054181, Pkp4, Ccdc148, Gm13551, Wdsub1, Gm13572, Cd302, Tank, Fap, Ttc21b, ENSMUSG00000109667, Nostrin, Spc25, Dhrs9, Bbs5, Fastkd1, Phospho2, Cfap210, Gm13632,
Dcaf17, Mettl8, Dlx2, Gm13746, Scrn3, Cirsr, Gpr155, ENSMUSG00000087176, Wipf1, Chrna1os, Atf2, Atp5mc3, Hnrnpa3, Gm24574, Ttn, Sestd1, Cerkl, Dusp19, Zc3h15, Gm13686, Gm52948, Selenoh, Timm10, Ssrp1, P2rx3,
Or4c119, Or4c123, Ptprj, ENSMUSG00000085471, Kbtbd4, Ndufs3, Spi1, Madd, Ddb2, Arfgap2, Dgkz, Pex16, Cd82, Ext2, Alkbh3os1, Alkbh3, Iftap, Commd9, Trim44, Cd44, Cat, Gm13996, Nat10, Caprin1, Lmo2,
Fbxo3, 4931422A03Rik, Cstf3, Dnajc24, ENSMUSG00000074981, Ano3, Nop10, Emc4, Katnbl1, Emc7, Fmn1, Arhgap11a, Dph6, Gm13972, D330050G23Rik, ENSMUSG00000087910, Fam98b, Inafm2, Ccdc9b, Rad51, Gm14137, Vps18, Ino80, Chp1, Exd1,
Oip5os1, Nusap1, Oip5, Rtf1, Mapkbp1, Pla2g4f, Tmem87a, Ganc, Haus2, Lrrc57, Stard9, Mapda, Lcmt2, Pdia3, Catsper2, Serf2, Hypk, Serinc4, Wdr76, Mfap1a, Spg11, B2m, Gatm, Spata5l1, Bloc1s6,
Bloc1s6os, Sqor, ENSMUSG00000087682, Cep152, Cops2, Galk2, Dtwd1, Fam227b, Atp8b4, Slc27a2, Trpm7, Ap4e1, Snrnp200, 1810024B03Rik, Ciao1, Tmem127, Stard7, ENSMUSG00000103957, Fahd2a, Zfp661, Bub1, Gm14009, Morrbid, Mertk, Tmem87b,
Ttl, ENSMUSG00000087151, Polr1b, Ckap2l, Gm14023, ENSMUSG00000086637, Snrpb, Idh3b, Ubox5, Fastkd5, Lzts3, Slc4a11, Dnaaf9, Spef1, Cenpb, Ap5s1, Mavs, Pank2, Gpcpd1, AU019990, Shld1, Crls1, Gm14104, Tmx4, ENSMUSG00000081243,
Mkks, Slx4ip, Gm56450, Ndufaf5, Esf1, Snrpb2, Dstn, Polr3f, Dzank1, Rbbp9, Sec23b, Dtd1, Gm11759, Xrn2, Cst3, Zfp120, Apmap, Entpd6, Gins1, Fam110a, Srxn1, Csnk2a1, Tpx2, Foxs1, Hck,
Kif3b, Commd7, Mapre1, Cdk5rap1, 1700003F12Rik, Gm14215, Gm14216, Eif2s2, 2310005A03Rik, Map1lc3a, Pigu, Mir695, Trp53inp2, Acss2, Gss, ENSMUSG00000085010, Procr, Cnbd2, Scand1, Dlgap4, 4930405A21Rik, ENSMUSG00000074629, Dsn1, Src, Blcap,
Ctnnbl1, Tti1, Rprd1b, Tgm2, Mir7685, Bpi, Gm25129, Ralgapb, Sack1d, Dhx35, Mafb, Gm14221, Top1, Zhx3, Srsf6, Ift52, Oser1, ENSMUSG00000099632, Ttpal, Ywhab, Semg1, Slpi, Wfdc10, Wfdc9, Ube2c,
ENSMUSG00000086453, Snx21, Acot8, Zswim3, Ctsa, Neurl2, Trp53rka, ENSMUSG00000085129, Gm14267, Trp53rkb, Ddx27, ENSMUSG00000083661, Slc9a8, Snai1, ENSMUSG00000087684, ENSMUSG00000092849, Mocs3, Dpm1, ENSMUSG00000093752, Nfatc2, Zfp64, Aurka, Cstf1, Rae1, Zbp1,
Stx16, Gnas, Prelid3b, Taf4, 4921531C22Rik, Osbpl2, Ogfr, Ppdpf, Rtel1, Tpd52l2, Dnajc5, Uckl1, Zfp512b, Pcmtd2, Polr3k, Gm37647, Tpd52, Pag1, Impa1, Zfand1, Snx16, A930001A20Rik, Sirpb1c, Gm5150, Ythdf3,
ENSMUSG00000082766, Gyg1, Ect2, 1700125G22Rik, Tnfsf10, Mir3092, Mir7008, Skil, Zfp639, Mfn1, Dnajc19, Atp11b, Acad9, Zfp267, ENSMUSG00000083388, Ccna2, Bbs7, Fgf2, Ankrd50, 1700017G19Rik, Hspa4l, Plk4, Mfsd8, Abhd18, Gm2011,
Jade1, 4930577N17Rik, Gm5103, Mgarp, Gm37526, Gm37170, ENSMUSG00000102510, Commd2, Rnf13, Tsc22d2, Selenot, Siah2, 4930593A02Rik, Dhx36, Slc33a1, 4931440P22Rik, Mir8120, Lekr1, ENSMUSG00000103620, Gfm1, Ift80, Smc4, Arl14, Ppm1l, Gm3513,
Etfdh, 4930579G24Rik, ENSMUSG00000056023, Trim2, ENSMUSG00000074513, Tmem154, Fbxw7, Rps3a1, Gm37933, Btf3-ps12, Fcrl1, Arhgef11, ENSMUSG00000093230, Gpatch4, Iqgap3, Cct3, Tsacc, Pmf1, Sema4a, Ssr2, ENSMUSG00000104333, Syt11, Gba1, Dpm3, ENSMUSG00000086389,
Pbxip1, Pmvk, Adar, Ube2q1, 4632404H12Rik, Gm55835, Atp8b2, Gm24185, Rab13, Rps27, Jtb, Slc39a1, Ints3, Gm16048, Npr1, Snapin, S100a3, ENSMUSG00000104135, Tuft1, ENSMUSG00000085250, Psmb4, Selenbp1, Zfp687, ENSMUSG00000085956, Psmd4,
Pip5k1a, Tnfaip8l2, Gabpb2, Gm16740, Prune1, Ctss, Ecm1, Prpf3, Gm26594, Mrps21, C920021L13Rik, Ciart, Aph1a, Vps45, Gm43554, Bola1, Fcgr1, ENSMUSG00000097299, ENSMUSG00000097539, ENSMUSG00000064796, Terc, ENSMUSG00000087610, Rbm8a, 6330549D23Rik, Pias3,
Gphr, Gja5, Sec22b, Gm15999, Zfp697, Gdap2, Wdr3, Ttf2, Mab21l3, Sike1, Csde1, Dennd2c, Trim33, Gm25009, Gm25199, Gm15471, Rsbn1, ENSMUSG00000088016, Lrig2, ENSMUSG00000105659, Gm29560, Gm24223, Ppm1j, 4930564D02Rik, Ahcyl1,
Csf1, Gstm3, Ampd2, Gnat2, Amigo1, Cyb561d1, Psma5, ENSMUSG00000085102, Gm43099, Mybphl, Tmem167b, Taf13, Stxbp3, Prmt6, ENSMUSG00000105509, S1pr1, Gm9889, Dph5, A930005H10Rik, Lrrc39, Sass6, Trmt13, Slc35a3, Gm43521, 1700061I17Rik,
Snx7, Rwdd3, Gm43158, Dnttip2, Bcar3, Sec24d, Snora24, ENSMUSG00000104960, Camk2d, ENSMUSG00000086679, Gm42970, Alpk1, Elovl6, Gm35986, Egf, Mcub, Gm42663, Ostc, Rpl34, Gm42997, Gm43351, Hadh, Ppa2, Gm43254, Gm42567,
Cenpe, Bdh2, Slc39a8, Bank1, Gm9408, Ppp3ca, H2az1, ENSMUSG00000105676, Lamtor3, Gm43689, Gbp5, Gbp7, Gtf2b, Gm24728, Selenof, Hs2st1, Sh3glb1, ENSMUSG00000106361, Znhit6, Spata1, Gng5, Dnajb4, Usp33, Pigk, Msh4,
Acadm, Cryz, Tyw3, Ankrd13c, Srsf11, Lrrc40, Gm43362, Chchd7, Bpnt2, ENSMUSG00000085295, ENSMUSG00000085558, Cfap418, ENSMUSG00000106355, Plekhf2, Virma, Pdp1, 1700123M08Rik, ENSMUSG00000085027, Pip4p2, Tmem64, Osgin2, Gm37355, Cpne3, Rmdn1, Wwp1,
Tstd3, Usp45, Pnisr, Ndufaf4, Gm11903, ENSMUSG00000087049, Bach2os, Casp8ap2, Mdn1, ENSMUSG00000081592, Lyrm2, Akirin2, Rars2, Orc3, Zfp292, Aptx, Smu1, Nfx1, Ube2r2, Gm26049, Ubap1, Myorg, Dctn3, Dnajb5, Fancg,
Pigo, Stoml2, Atosb, Atp8b5, Tesk1, Cd72, Ccdc107, Rmrp, ENSMUSG00000087142, Gba2, Rgp1, Fam221b, Tmem8b, Gne, Gm12503, ENSMUSG00000084274, Melk, Zbtb5, 1700055D18Rik, Trmt10b, Slc25a51, Shb, Trmo, Trim14, Gm16731,
Stx17, Zfp189, Mrpl50, Rnf20, Smc2, Smc2os, Mexis, ENSMUSG00000083735, Fktn, Tmem38b, ENSMUSG00000081504, Klf4, Hsdl2, ENSMUSG00000073843, Slc31a2, Prpf4, Cdc26, Pole3, 4933430I17Rik, Tle1, C630043F03Rik, Gm11405, Kdm4c, ENSMUSG00000085482, Dmac1,
ENSMUSG00000083139, Rraga, Dennd4c, Acer2, Focad, Hacd4, Klhl9, Gm26566, ENSMUSG00000086074, ENSMUSG00000087659, Caap1, Jun, ENSMUSG00000085710, Tm2d1, ENSMUSG00000088548, Usp1, Alg6, Itgb3bp, Pgm1, Jak1, Gm12801, Tmem61, Pars2, Cyb5rl, Mrpl37,
Tmem59, Tceanc2, Magoh, Czib, Scp2, Cc2d1b, Gm12743, Kti12, Osbpl9, Eps15, Ttc39a, Ttc39aos1, Cdkn2c, Cmpk1, Pdzk1ip1, Efcab14, Mob3c, Mknk1, Nsun4, Rad54l, Mast2, Gpbp1l1, Ccdc17, C530005A16Rik, Nasp,
Prdx1, Mutyh, Toe1, Urod, Hectd3, Dynlt4, Btbd19, Plk3, ENSMUSG00000070834, Rps8, Gm26330, Snord55, Kif2c, ENSMUSG00000094405, ENSMUSG00000096280, Tmem53, Armh1, Dmap1, St3gal3, Hyi, Cdc20, Ebna1bp2, Cfap57, Zfp691, Gm12898,
Ccdc30, Ppcs, Zmynd12, Hivep3, Zmpste24, Rlf, Trit1, Pabpc4, Macf1, Ndufs5, Mtf1, Yrdc, 1110065P20Rik, Cdca8, Airim, Gnl2, Mrps15, Oscp1, Lsm10, Ago1, Psmb2, AU040320, Ncdn, Zmym4, Gm12939,
Gm12941, Zmym1, Tmem35b, Zfp362, Azin2, Ak2, Rbbp4, Zbtb8os, Bsdc1, Hdac1, Tmem234, Eif3i, Iqcc, Txlna, Tmem39b, ENSMUSG00000073753, Gm23845, Pef1, Tinagl1, Zcchc17, Snrnp40, Gmeb1, Rab42, Rcc1, Med18,
Dnajc8, Stx12, Fam76a, ENSMUSG00000087911, Gpr3, Slc9a1, Mir5122, Nudc, Nr0b2, ENSMUSG00000093031, Rps6ka1, Dhdds, Crybg2, Zfp593, Extl1, Stmn1, ENSMUSG00000092812, Paqr7, Tmem50a, Srrm1, Rcan3, Gm13006, Hmgcl, Eloa, ENSMUSG00000059291,
Asap3, Zfp46, ENSMUSG00000066178, Luzp1, Kdm1a, Zbtb40, Cdc42, ENSMUSG00000101493, Cela3a, Usp48, ENSMUSG00000085823, Ddost, Cda, Mul1, Pla2g2e, Tmco4, Micos10, Mrto4, Emc1, Ubr4, Arhgef10l, Rcc2, Padi2, Sdhb, Crocc,
Fbxo42, Cplane2, Zbtb17, Spen, Fblim1, Slc25a34, Ddi2, Dnajc16, Casp9, Ctrc, Gm13059, Miip, Fv1, Mfn2, ENSMUSG00000078494, Mad2l2, Ubiad1, Angptl7, Exosc10, Gm13209, Srm, Tardbp, Pex14, ENSMUSG00000070572, Pik3cd,
Tmem201, Gm13065, Spsb1, Rere, Park7, Tnfrsf9, Gm23405, Vamp3, Zbtb48, Acot7, Icmt, ENSMUSG00000090057, Kcnab2, Lrrc47, Nadk, Cdk11b, Gm16023, Atad3a, Atad3aos, Tmem278, Ccnl2, Aurkaip1, Acap3, Pusl1, Ube2j2,
Rnf223, Perm1, Pex1, Rbm48, Krit1, Ankib1, Mterf1a, Akap9, Cldn12, Gtpbp10, Abcb1a, ENSMUSG00000114430, ENSMUSG00000089244, Gm29254, Rsbn1l, A630072M18Rik, Ptpn12, Gm42660, Gm43215, Fgl2, ENSMUSG00000106294, Napepld, Psmc2, Dnajc2, Orc5,
6030443J06Rik, ENSMUSG00000106269, 5031425E22Rik, Klhl7, Nup42, ENSMUSG00000086769, Abcb8, Abcf2, Nub1, ENSMUSG00000089475, Prkag2os1, Galnt11, ENSMUSG00000054116, Xrcc2, Actr3b, Insig1, Gm26608, Lmbr1, ENSMUSG00000097561, Gm43386, Tyms, Hadha, Hadhb, Selenoi, Cenpa,
Agbl5, Khk, Abhd1, Slc5a6, Atraid, Slc30a3, Dnajc5g, Zfp513, Gpn1, ENSMUSG00000107142, AI839979, Rbks, Babam2, Plb1, Depdc5, Ywhah, Fam53a, ENSMUSG00000097271, Slbp, ENSMUSG00000106834, Rnf4, Sh3bp2, Add1, Mir7036b, Gm42867,
Slc75a1, Rgs12, Lrpap1, Sh3tc1, Grpel1, 2210406O10Rik, Tada2b, Cfap184, Tbc1d14, Gm42936, Mrfap1, Man2b2, Stx18, Tmem128, Slc2a9, Wdr1, Gm7854, Bst1, Gm43184, Gm43183, Qdpr, Med28, ENSMUSG00000029089, Gm43180, Anapc4,
Tbc1d19, Rell1, C030018K13Rik, Klf3, ENSMUSG00000097640, ENSMUSG00000106205, Tmem156, Klhl5, Lias, Rpl9, Ugdh, ENSMUSG00000106768, 9130230L23Rik, Rbm47, Gm26725, 1700126H18Rik, Apbb2, Yipf7, Guf1, ENSMUSG00000107291, Atp10d, Nfxl1, Gm43499, Fryl, Ociad1,
Usp46, Scfd2, Fip1l1, Cep135, Aasdh, ENSMUSG00000072852, Gm24524, Ythdc1, Gm42465, Csn3, Grsf1, Cox18, ENSMUSG00000106863, Rchy1, Thap6, Cdkl2, ENSMUSG00000088949, Uso1, Sdad1, Cxcl10, Mrpl1, Anxa3, Bmp2k, Gm9484, Cfap299,
Hnrnpdl, Sec31a, Lin54, ENSMUSG00000088742, Gm43510, Coq2, Abraxas1, Gm43514, Arhgap24, Scpppq1, ENSMUSG00000105826, Rps15a-ps5, 1700028K03Rik, Rpl5, Mtf2, Pigg, Gm43081, Atp5me, ENSMUSG00000118523, Slc49a3, Tmem175, Gak, Dgkq, Idua, Fgfrl1,
Crlf2, Gm35315, Gtpbp6, Golga3, ENSMUSG00000086247, Pgam5, Pole, Fbrsl1, Gm42596, Galnt9, Pus1, Ccdc121rt3, Gm43246, ENSMUSG00000104576, Gm43094, Gm17122, Gm42913, Acacb, Fam222a, Gltp, Git2, Oasl1, Gm13822, Acads, Gm13828,
Srsf9, Triap1, Gatc, Gm13832, Pxn, Bicdl1, Suds3, Pebp1, Gm42550, Fbxw8, ENSMUSG00000093041, Drc10, Tpcn1, Ddx54, Rita1, Oas1c, Oas1b, Oas1a, Tmem116, Adam1b, ENSMUSG00000104999, Mapkapk5, Adam1a, Gm42878, Aldh2,
Gm42879, Acad10, Brap, Atxn2, Gm43571, Sh2b3, Vps29, Rad9b, Arpc3, Gm15846, Gm43361, Ift81, P2rx7, P2rx4, Orai1, ENSMUSG00000106555, AI480526, 4932422M17Rik, Mlxip, Gm15747, Gm42651, Zcchc8, Hcar2, Denr, Vps37b,
ENSMUSG00000106261, Cdk2ap1, Gm37415, Kmt5a, Ddx55, Atp6v0a2, Ran, Sfswap, ENSMUSG00000104873, Mrps17, Psph, Chchd2, Chchd2l2, Nupr2, Rabgef1, Tmem248, Gm6598, Sbds, Tyw1, Castor2, Gm15627, Rcc1l, B230377A18Rik, Gtf2ird2, Gm42885,
ENSMUSG00000106691, Mir7228, ENSMUSG00000072573, Mettl27, Vps37d, Tbl2, Hip1, Polr2j, Prkrip1, Ift22, 4933404O12Rik, Fis1, Vgf, Pop7, 9130604C24Rik, Mospd3, ENSMUSG00000105408, Ppp1r35, Mepce, Pilra, Pilrb1, Pilrb2, Zkscan1, Cops6, Ap4m1,
Mcm7, Cnpy4, Taf6, Mblac1, Lamtor4, Fam20c, Dnaaf5, ENSMUSG00000086873, Cox19, C130050O18Rik, Zfand2a, Micall2, ENSMUSG00000087248, Mrm2, Nudt1, Lfng, Gm43703, Card11, ENSMUSG00000084934, Wipi2, ENSMUSG00000105714, Zdhhc4, ENSMUSG00000089889, Gm43397, Daglb,
Fam220a, Smim10l3, Aimp2, ENSMUSG00000079109, Lmtk2, Mir7039, Atp5mf, Zfp655, Gm43625, Rnf6, Gm15739, Mtus2, ENSMUSG00000087647, Gm15409, ENSMUSG00000108207, Uspl1, Mm2pr, Alox5ap, Hsph1, ENSMUSG00000106674, B3glct, Gm52977, Brca2, Rfc3, Gm42642,
Pon3, Gm20619, Sem1, Rpa3, Umad1, Gm45062, Glcci1, A430035B10Rik, Ica1, Coxfa4, Phf14, Mdfic, Tes, Ing3, Ndufa5, Asb15, Wasl, Gm22267, Gcc1, Rbm28, Hilpda, Garin1b, Calu, Atp6v1f, Gm43029,
Ahcyl2, Zc3hc1, Klhdc10, Copg2, ENSMUSG00000085321, Mir29a, 2210408F21Rik, Mkln1, Mkln1os, Lrguk, Slc35b4, Agbl3, Gm13862, Tmem140, Wdr91, Stmp1, Zc3hav1, Fmc1, Klrg2, Gm23010, Parp12, 4930599N23Rik, Ndufb2, Gm16272, Braf,
Agk, Ssbp1, Prss37, Gm38294, Casp2, Zyx, Gm25283, Rny1, Pdia4, Zfp956, Lrrc61, Repin1, Gm44965, Gimap9, Gpnmb, Malsu1, Igf2bp3, Cycs, 5430402O13Rik, Spmip4, Rps8-ps3, Hoxa1, Hotairm1, ENSMUSG00000098537, ENSMUSG00000102373,
Hibadh, Gm24355, Tax1bp1, Gm43966, Creb5, ENSMUSG00000108060, Plekha8, Mturn, Gm28402, Nod1, Gars1, Lsm5, Kbtbd2, ENSMUSG00000108080, Nt5c3, Vmn1r4, Herc6, Hpgds, Mad2l1, E230016M11Rik, Igkv12-46, Gm23346, Gm44172, Immt, Gm44771,
Gm17825, Gm26628, Usp39, Rnf181, Vamp5, Vamp8, Capg, Suclg1, Mrpl19, Gm44202, Gm17034, Hk2, ENSMUSG00000079511, Ccdc142, Mrpl53, ENSMUSG00000087578, Dctn1, Mthfd2, Mob1a, Dguok, Nagk, Gm33024, Spr, Spr-ps1, Alms1,
Snrpg, Pcyox1, Gm44292, Snrnp27, Anxa4, Gm44152, Nfu1, ENSMUSG00000108118, ENSMUSG00000108120, Copg1, Rab7, Ruvbl1, Abtb1, Gm15612, Mcm2, Slc41a3, ENSMUSG00000097693, 1810044D09Rik, Tmem43, Chchd4, Xpc, Lsm3, Slc6a6, Ccdc174, Gm44712,
Nr2c2, Mrps25, ENSMUSG00000045095, Slc25a26, Suclg2, ENSMUSG00000107514, Gm20696, Eif4e3, ENSMUSG00000107558, Gm44045, Crbn, Setmar, Sumf1, Gm44101, Srgap3, Gm44081, Camk1, Tada3, Arpc4, Jagn1, Creld1, Emc3, Fancd2, Irak2, Gm43912,
Gm26982, Atg7, Tamm41, Raf1, ENSMUSG00000107994, Mbd4, Ift122, H1f8, Zfand4, Zfp637, ENSMUSG00000093105, Bms1, Zfp9, Dcp1b, Wnt5b, Erc1, Rad52, ENSMUSG00000097831, Kdm5a, Bcl2l13, Gm44260, Phc1, Slc2a3, Clec4e, C1rl,
C1ra, C1rb, Lpcat3, Phb2, Emg1, Eno2, Tpi1, Cdca3, Usp5, P3h3, Mlf2, Ing4, Gm44597, Nop2, Iffo1, ENSMUSG00000030337, Akap3, Ferry3, Tigar, Gm43635, Parp11, ENSMUSG00000056771, Itfg2, BC035044, Clec2d,
Olr1, Smim10l1, Etv6, Gm43982, Gm17088, Bcl2l14, ENSMUSG00000107728, Crebl2, Gpr19, Lockd, Apold1, Ddx47, ENSMUSG00000082691, Smco3, Pde6h, Eps8, Dera, Plekha5, Spx, Cmas, Gm7457, ENSMUSG00000107839, Bcat1, Irag2, Fgfr1op2,
Ints13, Bmal2, Klhl42, Ergic2, 4732416N19Rik, Sinhcaf, Etfbkmt, Gm5340, Myadm, Gm44151, ENSMUSG00000085039, Tsen34, Mboat7, Pira12, Leng8, D030047H15Rik, Leng9, ENSMUSG00000083309, Gm44881, Ptprh, Ppp6r1, Gm44878, Kmt5c, Gm24537, Tmem238,
Isoc2a, Ssc5d, Zfp524, Fiz1, Gm44973, U2af2, Gm45133, Epn1, Rasl2-9, Zfp954, Zfp110, Zscan22, Rps5, Zfp324, Zbtb45, Chmp2a, Mzf1, Lig1, Zswim9, Selenow, Bicra, Napa, Kptn, C5ar2, Tmem160,
Arhgap35, Ap2s1, Prkd2, Dact3, 9330104G04Rik, Gng8, Ppp5c, Pglyrp1, Irf2bp1, Sympk, Foxa3, Fbxo46, Qpctl, Snrpd2, Eml2, Mir330, Opa3, Gm23099, Nkpd1, Gemin7, Zfp296, Clasrp, Relb, Clptm1, Apoc2,
Tomm40, Gm44659, Zfp108, Kcnn4, Smg9, Plaur, Ethe1, Zfp575, Gm4598, Rabac1, Atp1a3, Erf, Cic, Pafah1b3, Dmac2, Bckdha, Exosc5, B9d2, Ccdc97, Hnrnpul1, Egln2, Rab4b, Snrpa, Actmap, Numbl,
ENSMUSG00000084974, Shkbp1, Gm20479, Hipk4, 2310022A10Rik, Akt2, Zfp607b, Zfp607a, Zfp974, Gm26891, Fbl, ENSMUSG00000109015, Eid2b, Supt5, Paf1, Med29, Mrps12, Sars2, Ech1, Ggn, Psmd8, Catsperg1, Yif1b, Wdr87, Zfp27,
Mir7668, Zfp74, Zfp568, Zfp146, Gm5113, Cox7a1, Tbcb, Polr2i, Sdhaf1, Lin37, Zbtb32, Cox6b1, Rbm42, Tmem147, Tmem147os, Fxyd5, Hpn, Uba2, Gpi1, Pepd, Cebpa, Gm45091, Gpatch1, Pdcd5, Ccne1,
1600014C10Rik, Plekhf1, AI987944, Gm17102, 2610021A01Rik, Zfp715, ENSMUSG00000070606, Etfb, Etfbl, Cd33, Zfp175, Gm44818, Klk1b11, Gm45135, Klk1b16, Gm45122, Josd2, Emc10, Garin5a, Pold1, Nr1h2, Napsa, Vrk3, Zfp473, Pnkp,
ENSMUSG00000109198, Ap2a1, ENSMUSG00000109111, Gm15545, Prmt1, Irf3, Bcl2l12, Scaf1, Rpl13a, Mir7055, Kash5, Dkkl1, Slc6a21, ENSMUSG00000084519, Kcna7, Gys1, Ruvbl2, Dhdh, Nucb1, Hsd17b14, Sphk2, Rpl18, ENSMUSG00000003271, ENSMUSG00000109602, Grwd1,
ENSMUSG00000110020, Kdelr1, Tmem143, Syngr4, Emp3, ENSMUSG00000110060, Misfa, Spty2d1, Gm32031, E2f8, Nipa2, ENSMUSG00000087178, Rps12l1, Herc2, Gm34121, Peg12, Mtmr10, Gm45212, Nsmce3, 1810008I18Rik, Selenos, Gm45081, Lysmd4, 1700112J16Rik, Ttc23,
Arrdc4, Gm44738, AU020206, Klhl25, Det1, ENSMUSG00000108791, Aen, Abhd2, ENSMUSG00000108387, Polg, ENSMUSG00000108599, Gm37608, Pex11a, Wdr93, Arpin, ENSMUSG00000108757, Ttll13, Vps33b, Unc45a, Fes, Crtc3, Wdr73, Nmb, Sec11a, Platr32,
Pde8a, 2900076A07Rik, Whamm, 3110040N11Rik, Gm45845, Gm45016, Gm10160, Efl1, Saxo2, ENSMUSG00000085080, Tlnrd1, Gm22177, Ctsc, Gm44704, Tmem135, Gm44995, Eed, E230029C05Rik, Gm44861, Picalm, 2310010J17Rik, Gm45222, Tmem126b, ENSMUSG00000109037, Ankrd42,
Gm37008, Ddias, Prcp, Nars2, C230038L03Rik, Ndufc2, Clns1a, Rsf1os2, Acer3, Gm44507, Emsy, Thap12, ENSMUSG00000086477, ENSMUSG00000109149, Gm33882, Rps3, Snord15a, Arrb1, Slco2b1, ENSMUSG00000053360, ENSMUSG00000109002, Pold3, Mrpl48, Arhgef17, Gm44545,
ENSMUSG00000083121, Atg16l2, Arap1, ENSMUSG00000110195, ENSMUSG00000110301, Clpb, Inppl1, ENSMUSG00000073985, Anapc15, Il18bp, Xntrpc, Rnf121, Xndc1, Art5, Pgap2, Nup98, Stim1, Rrm1, Or52b4i, Or52i2, ENSMUSG00000052749, Trim30a, Taf10, Eif3f, Akip1,
Gm23100, Gm21123, Rnf141, Mical2, Gm45614, Nucb2, Ccp110, ENSMUSG00000108979, Thumpd1, Rexo5, Eri2, Lyrm1, Dcun1d3, Ldaf1, ENSMUSG00000109445, Uqcrc2, Gm45112, Pdzd9, ENSMUSG00000108935, Mosmo, ENSMUSG00000097343, Polr3e, Scnn1g, Gga2, Ndufab1,
Lcmt1, Il21r, Katnip, Gtf3c1, Atxn2l, Cln3, Apobr, Sgf29, 2510046G10Rik, Ppp4c, Gm57854, Tlcd3b, Ino80e, Hirip3, Tmem219, ENSMUSG00000064429, Cd2bp2, ENSMUSG00000108760, Zfp747, Zfp747l1, Zfp688, Zfp689, B130055M24Rik, Gm45110, Phkg2,
Gm28198, Rnf40, Cfap119, Zfp629, Fbxl19, Setd1a, Hsd3b7, Stx4a, Itgax, Armc5, Zfp696, Inpp5f, Wdr11, Nsmce4a, Tacc2, Pstk, Gm18600, Hmx3, Hmx2, Bub3, Lhpp, Eef1akmt2, Zranb1, Gm15718, Edrf1,
Dhx32, Ptpre, Glrx3, Lrrc27, Stk32c, Gm45328, Inpp5a, Cfap46, Gm16201, Mir202, ENSMUSG00000085354, Mir7686, Echs1, Paox, Scgb1c1, C330022C24Rik, Bet1l, Ric8a, Gm45785, Sirt3, Psmd13, Rnh1, Hras, Lrrc56, Rassf7,
Mir210, Mob2, Ifitm10, Lsp1, Tssc4, Gm37235, Nap1l4, Tnfrsf22, Nadsyn1, Dhcr7, ENSMUSG00000073778, Fadd, Tpcn2, Insr, Pex11g, Mcoln1, Map2k7, Gm49320, Snapc2, Timm44, Elavl1, Ccl25, Zfp958, Gm7461, Gm6410,
ENSMUSG00000040467, Tnfsf13b, Cars2, Gm33326, Tubgcp3, 4931415C17Rik, F10, ENSMUSG00000091443, Cul4a, Pcid2, Coprs, Gm16350, BB014433, 6820431F20Rik, 2610005L07Rik, Atp7b, Alg11, Kat6a, Gm45555, Gpat4, ENSMUSG00000103925, Gins4, ENSMUSG00000109237, Adam3, Gm45237,
ENSMUSG00000110127, Ddhd2, Gm17484, Ash2l, Fnta, 2310008N11Rik, Gm45267, Rab11fip1, ENSMUSG00000109953, Tti2, Snord13, Mak16, Wrn, Purg, Gtf2e2, Rbpms, Gm35021, Fgf20, Micu3, Mir7666, Pcm1, Ufsp2, Cfap96, Lrp2bp, Ankrd37,
Snx25, Gm15634, Slc25a4, Acsl1, Irf2, Gm16675, Gm45479, Ing2, ENSMUSG00000074357, Dctd, Spcs3, Fbxo8, Cep44, Sap30, Clcn3, ENSMUSG00000045746, Msmo1, ENSMUSG00000110157, ENSMUSG00000086156, Ints10, Zfp930, Gm10033, Zfp868, Zfp964, Zfp869,
Zfp866, Gm20422, Atp13a1, Ndufa13, Tssk6, Yjefn3, Hapln4, Armc6, Sugp2, Homer3, Cope, Ddx49, Crtc1, Klhl26, Ssbp4, Gm45546, Lsm4, Jund, ENSMUSG00000080058, Arrdc2, Kcnn1, Ccdc124, Rpl18a, Myo9b, Haus8,
Ocel1, Nr2f6, Mrpl34, Ano8, Bst2, Slc27a1, Pgls, Jak3, Zfp709, Zfp882, Zfp617, Zfp961, Gm45735, Tpm4, Rab8a, Gm16091, Cherp, Slc35e1, ENSMUSG00000097000, Smim7, Nr3c2, Prmt9, Tmem184c, Smad1, Gm8077,
Anapc10, Abce1, Smarca5, Noazfp, Tbc1d9, ENSMUSG00000074228, Scoc, Or10k2, Tecr, Ptger1, Asf1b, Gm10644, Rfx1, Brme1, Cc2d1a, D8Ertd738e, Yju2b, Nfix, Rad23a, Calr, ENSMUSG00000087685, Farsa, Gcdh, Prdx2, Rnaseh2a,
Thsd8, Hook2, Get3, Tnpo2, ENSMUSG00000110386, Cks1brt, 4921524J17Rik, 1700051O22Rik, Siah1a, ENSMUSG00000074178, Gm27168, Adcy7, Gm45640, ENSMUSG00000090778, Crnde, Nudt21, Ogfod1, Bbs2, Mt2, Gm45774, Nup93, Herpud1, Gm15890, Psme3ip1, Rspry1,
Ccl22, Katnb1, Usb1, Zfp319, Cnot1, Slc38a7, Cmtm2a, Nae1, Ca7, Pdp2, Rrad, Gm33023, B3gnt9, Tradd, Fbxl8, Pard6a, Acd, Edc4, Pskh1, Slc12a4, Esrp2, 1810019D21Rik, Pla2g15, Slc7a6, Slc7a6os,
Prmt7, Smpd3, Tango6, Cog8, Nip7, Cyb5b, Nob1, Hp, Dhodh, Ist1, Atxn1l, Cog4, Sf3b3, Ddx19b, Aars1, Pdpr, ENSMUSG00000084808, Glg1, Rfwd3, Mlkl, Mir1957b, Wdr59, Zfp1, Cfdp1, Tmem231,
Cdyl2, Gcsh, Hsd17b2, ENSMUSG00000110494, Mlycd, Mbtps1, Meak7, Crispld2, Zdhhc7, A130014A01Rik, A330074K22Rik, Gins2, ENSMUSG00000097773, Clmb, ENSMUSG00000104484, Mthfsd, ENSMUSG00000097812, Trappc2l, Galns, Gm45894, Ankrd11, Spg7, Rpl13, ENSMUSG00000064450, Chmp1a,
Spata33, Vps9d1, Zfp276, Fanca, Tcf25, Afg3l1, Nup133, Gm45890, Trim67, Fsaf1, Gnpat, Gm26759, ENSMUSG00000110498, Gm45746, Gm10722, Gm10720, Kbtbd3, Aasdhppt, Msantd4, Cep57, Fam76b, Endod1, Cwc15, Kdm4d, Mre11a,
Ankrd49, Med17, Bkgd, Taf1d, Slc36a4, Zfp317, Zfp26, Zfp266, Zfp846, Fbxl12os, Gm48069, Fbxl12, Ubl5, Pin1, Mrpl4, Icam1, Cdc37, Pde4a, Kri1, Gm20519, Carm1, Yipf2, Timm29, Spc24, Kank2,
Swsap1, Rgl3, Prkcsh, Odad3, Zfp653, Gm16845, Gm49318, Cnn1, Zfp809, Zfp810, Rp9, Gm16164, Dpy19l1, Gm47772, Vps26b, Ncapd3, Srpra, Foxred1, ENSMUSG00000066771, Pate1, Stt3a, Gm26787, Tmem218, Ccdc15, Or8b3b,
Or8g2, Zfp202, Hspa8, Gm48611, Gm48710, 4930546K05Rik, Gm36435, Arhgef12, Nectin1, Usp2, Rnf26, Gm26737, Gm49380, Cbl, Hinfp, H2ax, ENSMUSG00000105072, Gm48853, Slc37a4, Gm26306, Arcn1, Tmem25, Gm48702, Atp5mg, ENSMUSG00000111082,
Ube4a, Il10ra, Cep164, Pcsk7, Rnf214, Gm47197, Rexo2, Gm5617, Rbm7, Usp28, Ttc12, Sdhd, Timm8b, Dlat, Alg9, Rab39a, Dmxl2, ENSMUSG00000087801, Cib2, Idh3a, Fbxo22, Etfa, Hmg20a, Gm47175, Snx33,
Sin3a, Commd4, Cox5a, Fam219b, ENSMUSG00000097445, Scamp2, Edc3, Arid3b, ENSMUSG00000097604, Pml, Adpgk, Bbs4, Gramd2a, Myo9a, Senp8, Gm49334, Uaca, Paqr5, Glce, ENSMUSG00000111232, Fem1b, Smad6, Rpl4, Zwilch, Snapc5,
Dis3l, Ints14, Parp16, ENSMUSG00000095738, ENSMUSG00000095892, Spg21, Oaz2, Herc1, Gm15563, Rps27l, Lactb, Ice2, Anxa2, Bnip2, Gm28731, Gm47233, Rnf111, ENSMUSG00000096160, Aqp9, Gm37663, ENSMUSG00000104432, Ccpg1, Pierce2, Rab27a, Rsl24d1,
Arpp19, Fbxo9, Cilk1, ENSMUSG00000065037, C920006O11Rik, ENSMUSG00000111423, Ddx43, ENSMUSG00000090724, Cgas, Cdc50a, 4930429F24Rik, Sh3bgrl2, ENSMUSG00000111757, Ibtk, ENSMUSG00000103715, Rwdd2a, Pgm3, Cep162, Snx14, ENSMUSG00000094179, Snhg5, Zfp949, Gm10634, Mthfsl, Bcl2a1d,
Gm37560, ENSMUSG00000096191, 9330159M07Rik, Gm26611, Bcl2a1b, Gm29094, Plscr1, Dipk2a, C78334, Gk5, Tfdp2, Gm50488, Rnf7, ENSMUSG00000101615, ENSMUSG00000101365, Slc25a36, Nmnat3, Faim, Cep70, Gm38327, Armc8, ENSMUSG00000111258, Gm28586, Stag1, Msl2,
Gm37553, Gm7364, Cep63, Anapc13, Gm47427, Nphp3, Gm33054, Uba5, Acad11, Nudt16, Aste1, Nek11, Atp2c1, Wdr82, Ppm1m, Tlr9, Poc1a, Acy1, Gm28959, Parp3, Rrp9, Iqcf1, Grm2, Dcaf1, Rbm15b,
Cish, Rassf1, Tusc2, Naa80, Traip, Gmppb, Amigo3, Apeh, 4930447F24Rik, Nicn1, Usp19, Qars1, Dalrd3, Mir425, Ip6k2, Col7a1, Pfkfb4, Gm38004, Shisa5, Ccdc51, Tma7, Elp6, Nradd, Mir8107, Nbeal2,
Prss50, Gm10030, Gm43814, Lrrfip2, Mlh1, Epm2aip1, Ubp1, Bcl2a1c, 4930520O04Rik, Crtap, Cmtm7, Stt3b, Azi2, Cmc1, Gm17399, Gm33460, Golga4, Dlec1, Oxsr1, Acaa1a, Xylb, Xirp1, Slc25a38, Rpl14, Gm17157,
Ss18l2, Nktr, Higd1a, ENSMUSG00000111079, Gm47126, ENSMUSG00000093598, Sacm1l, Lztfl1, Fyco1, Gm2774, ENSMUSG00000110834, Gm14381, Plp2, Gripap1, Pim2, Pqbp1, Timm17b, Gm6787, Rbm3, Rbm3os, Tbc1d25, Ebp, Mid1ip1, Atp6ap2, 1810030O07Rik,
Med14, Gm14634, 5730405O15Rik, Cask, Fundc1, Jade3, Ndufb11, Rbm10, Uba1, Usp11, ENSMUSG00000092838, Cfp, Uxt, A230072C01Rik, Dock11, Pgrmc1, Akap17b, Slc25a5, Nkrf, Rpl39, Upf3b, Ndufa1, Rnf113a1, Mcts1, Utp14a,
Elf4, Zfp280c, Slc25a14, Enox2, Mospd1, Mmgt1, F9, Atp11c, Fmr1, ENSMUSG00000098736, Mtm1, Mtmr1, ENSMUSG00000085284, Vma21, Bcap31, Abcd1, Idh3g, Ssr4, Naa10, Hcfc1, Irak1, Mir718, Mir5132, Tafazzin, Dnase1l1,
Fam50a, ENSMUSG00000015290, Slc10a3, Ikbkg, Fam3a, Gab3, F8, Fundc2, Mtcp1, Brcc3, Cmc4, Gm14748, Tab3, Gm14767, Pola1, ENSMUSG00000109459, Zc4h2, Las1l, Pja1, Snx12, Il2rg, ENSMUSG00000092463, Taf1, Ogt, Pin4,
Hdac8, Jpx, ENSMUSG00000099189, Gm14860, ENSMUSG00000099287, Ftx, Rlim, Uprt, 5530601H04Rik, Pbdc1, Tlr13, P2ry10b, Brwd3, 2810403D21Rik, Hmgn5, Apool, Trmt2b, Cenpi, Btk, ENSMUSG00000065719, Slc25a53, Fam199x, Rnf128, Rbm41, Tsc22d3,
Col4a5, Nxt2, ENSMUSG00000106151, Il13ra2, Vcf2, Apex2, Pfkfb1, Gnl3l, Hsd17b10, Ribc1, Smc1a, Nbdy, ENSMUSG00000109128, ENSMUSG00000077743, Sms, Mbtps2, Bclaf3, Pdha1, Rs1, Txlng, Zrsr2, Siah1b, Piga, Asb11, Gemin8,
Rab9, Gm1720, Gm15232, Tmsb4x, Prps2, Gm15261, Hccs, Gm15246, Eif2s3y, Uty
